ZFP64 (ZFP64 zinc finger protein)
Homo sapiens, ChEA3 tissue library, retina

Content: genes co-expressed with the factor in samples of this tissue

Co-expressed genes (299):
ARHGEF5, PRKAG2, IRAK2, STK4, ULBP1, HELZ2, RBPMSLP, DFFA, STK10, TTPAL, RAPGEF3, ARHGAP8, PLEK2, LRP5L, CLDN1, PAX8, GNL3L, RAB3D, ADGRG6, DUXAP9, NDUFA9P1, EREG, RP13-492C18.2, CBS, TIMD4,
CXCL2, HAVCR1, RP11-429A20.2, YARS1, CD40, LAMB3, LAT2, NUGGC, TNFSF18, TARS1, EIF3FP1, RP11-391L3.5, RPS6KA1, H2AB3, ARHGEF34P, BAIAP2L1, ERBB3, SLCO4A1, RPS5P2, DUXAP8, PDZK1IP1, DENND3, PAX2, HOXD10, RP11-686G8.1,
RELB, OSMR, CDCP1, CGAS, CDC42P1, AC013444.1, ZNF587P1, MAVS, ADAT1, TNFRSF10A, AC013467.1, MYEOV, AC013410.1, HOXD11, FGD6, NUAK2, HMGB2P1, BOLL, FLNB, HNF1B, USP31, FDX1P1, AL356585.1, AL356585.2, NEURL3,
SHH, APOBEC3D, TMEM40, NFU1P2, MRPL42P6, HOXD9, CLIP2, AIMP1P2, TNF, WNT7B, RP5-1049G16.4, GPRC5D, ITGB3, GCNT7, SATB2, FRMD8, IL17C, RNF213, PIP5KL1, ABCC3, SLC25A37, RP11-365D23.4, TRIM7, GALNS, MOCOS,
DRC10, KLRC2, IL6, ICOSLG, ARHGEF35, ASLP1, IFNAR2, DNAJB6, RARRES2P6, RP11-758B24.1, FLCN, CDC25B, IER3, AREG, CLDN4, ABTB2, PLP2, RBM22P3, CCL20, SHC1, SLC16A5, CCNJP2, PABPC1L, PSD4, MICAL3,
RP11-864N7.2, CPNE2, RP11-231N9.1, AADACL2, KLHDC4, GART, VWDE, MTMR12, SNX9, NBEAP3, AC002075.3, PLAU, SBNO2, CDK12, ICAM1, SFTPA1, TYMP, BTF3P6, RP11-182I10.1, PISD, HOXD8, CXCL1, RP11-87N3.6, LOC102724560, IFITM9P,
AKR1B1, HSPE1P26, TRIML2, KLRC3, YBX1P8, SLC48A1, AC007919.19, CPNE1, RP11-467P22.5, SERPIND1, SECTM1, CD37, UBR4, SRGAP1, COX6CP1, RP11-191L9.5, GDF15, KIRREL1, TCL1B, RPL23AP2, RP11-314N13.10, HORMAD1, CTD-2372A4.1, CLDN11, MOB3A,
ECE1, KIAA0930, SERBP1P4, NCOA3, RP11-164H5.1, SFN, RAB19, MTND1P32, RP11-1029F8.1, BLZF2P, ACTL11P, HMSD, BCAR3, CSNK2A2, NFAT5, PSORS1C2, ITPR3, AK2, RP11-403I13.10, RP11-22B10.3, FCHSD1, BLACE, TRIM25, RP1-308E4.1, FERMT1,
OR2A7, EGFR, RP11-33O4.2, ZNF600, RP11-129B9.2, ADM2, AL589743.1, AK3P5, GMIP, PDGFB, LAMC2, TMEM63A, RBMS2, GRB7, RP6-191P20.3, ZC3H18, PAQR7, TINAGL1, SP6, PTPRH, MCOLN3, BMS1P22, SPATC1, RP11-182I10.2, GJC1,
PRSS22, RP11-613E4.5, CATSPERZ, RIGI, AC016549.1, PRICKLE3, TNFAIP2, RP11-1029M24.4, SMCR8, UTP4, RP13-39P12.2, RP13-492C18.1, CTA-313A17.2, UGT2B7, ZNFX1, SFTPA2, MARS1, DIO1, ITCH, POU5F1, RP11-383F6.1, ISG20, FDPSP3, RPL12P14, IL27RA,
CH507-9B2.1, TSPAN18, SLX4, ERRFI1, CLDN16, RPL7P57, OAS3, CXCL8, PGAM1P7, DDX27, RP11-274J7.3, KLRC4, DMKN, RPS3P1, CT45A3, HUWE1, TGFA, LBX2, CMIP, ASIP, RRM2P4, TOP1MT, TPT1P13, SPATA32, SLC23A3,
COXFA4L3, OCLN, SLC8B1, FAM133CP, SLC4A11, HAS3, RHOF, THSD4, SF3A3P1, EBI3, MOB3C, ERFE, MKNK1, CKLF, PDHA1P1, AHCY, ATP6V0E1P1, ANO6, PM20D1, ANKRD20A11P, HSD17B1, JAK1, AC013410.2, ARRB1
